Organism: Schizosaccharomyces pombe
Source: Gene Ontology annotations
Aspect: molecular function
Evidence codes: IPI physical interaction

Genes annotated directly (1):
- med15: enables, IPI with med13 PMID:20622008

GO term: mediator complex binding
Binding to a mediator complex. The mediator complex is a protein complex that interacts with the carboxy-terminal domain of the largest subunit of RNA polymerase II and plays an active role in transducing the signal from a transcription factor to the transcriptional machinery. The Saccharomyces complex contains several identifiable subcomplexes: a head domain comprising Srb2, -4, and -5, Med6, -8, and -11, and Rox3 proteins; a middle domain comprising Med1, -4, and -7, Nut1 and -2, Cse2, Rgr1, Soh1, and Srb7 proteins; a tail consisting of Gal11p, Med2p, Pgd1p, and Sin4p; and a regulatory subcomplex comprising Ssn2, -3, and -8, and Srb8 proteins. Metazoan mediator complexes have similar modular structures and include homologs of yeast Srb and Med proteins.
Identifier: GO:0036033
Parent terms: is a protein-containing complex binding
